rab11a
Homo sapiens, Harmonizome dataset GeneRIF Biological Term Annotations

RAB11A, member RAS oncogene family. The protein encoded by this gene belongs to the Rab family of the small GTPase superfamily. It is associated with both constitutive and regulated secretory pathways, and may be involved in protein transport. Two transcript variants encoding different isoforms have been found for this gene. [provided by RefSeq, May 2011] (NCBI Entrez Gene Database, 8766)

Set type: biological term
Association: gene-biological term associations from literature-supported statements describing functions of genes
Measurement: association by literature curation

Genes (24):
ADRB2, AP3B1, ATP6AP1, BLOC1S1, CCK, CD36, CDC42, DNM1L, DYNC1LI1, EHD1, EHD3, EZR, F2RL1, HACE1, HSP90AA1, IKBKG, IRF3, MYO5B, OPTN, RAB11A, RAB11FIP1, RAB11FIP5, RAB8A, TLR4
